Organism: Homo sapiens
Source: DSigDB
Evidence: PubChem bioassay activity

Targets (1):
- ESR1 (estrogen receptor 1): Potency 34.5861 uM

Compound: Benzoylacetone
